PMC3148828__F4
Homo sapiens, Harmonizome dataset PFOCR Pathway Figure Associations 2024

KEGG pathway: cell cycle (Pathway Figure Optical Character Recognition, )

Study: PMC3148828
Link: https://pfocr.wikipathways.org/figures/PMC3148828__F4.html
Set type: pathway
Association: protein-pathway associations extracted from figures in published literature
Measurement: association by literature curation

Genes (10):
- SMAD3 (SMAD family member 3)
- PCNA (proliferating cell nuclear antigen)
- ATR (ATR checkpoint kinase)
- ATM (ATM serine/threonine kinase)
- CDK2 (cyclin dependent kinase 2)
- BUB3 (BUB3 mitotic checkpoint protein)
- SKP2 (S-phase kinase associated protein 2)
- CDC20 (cell division cycle 20)
- CDK7 (cyclin dependent kinase 7)
- SMAD4 (SMAD family member 4)
